Organism: Homo sapiens
Source: Enrichr library TISSUES Experimental 2025
Set type: genes or proteins expressed in a tissue or cell type
Resource: https://tissues.jensenlab.org/Search

Genes (1770):
KLRC2, ACTR1B, ZC3H15, HNRNPA3, ARHGAP44, PARP10, ABCF1, CTBP2, TES, YARS1, STIP1, BCAP31, REC114, HGS, SLC50A1, INSIG1, MCL1, SH3GLB1, PHB1, INAVA, NFE2L1, HSPA4, ITGAM, PLCB2, WNT3A,
TKFC, EHD2, THBS1, HNRNPUL1, ITPRIP, CDK1, RSF1, COPB1, PALM2AKAP2, SDHB, ATOSA, PLEKHJ1, PSD4, BCAS2, SUPT16H, USP21, KRT33B, ATL1, GAREM2, RGPD5, MUSK, MANF, ACADVL, KDM1A, HDAC3,
ESPL1, ZNHIT3, PIGP, STAG2, PMP22, APPL2, RBBP8, IKZF4, DHX9, TTC14, BTBD6, SNRNP25, DOCK8, PRMT5, PDXP, AK2, MLF2, PHB2, DUSP2, POU2AF1, CKMT1A, ARFGAP3, IARS2, H2BC18, FLNA,
CYP26C1, UQCRC2, CCL4, PSMD6, ARHGAP17, KRT16, TCFL5, MPO, GALNT9, CORO1B, FLT3LG, CPSF7, SF3B3, USP47, DDX5, SEPTIN10, CTBP1, VDAC3, COPG1, CREB3L3, POSTN, KRT2, ARHGAP24, ADAR, PRKAR1A,
PIK3IP1, LAPTM4A, EZR, ARFGAP2, EIF3M, KRT25, VSTM4, NME4, GABBR1, HEXB, LTA, ACTN2, PRPF8, CYP20A1, MYLIP, ARHGDIB, CENPK, H2BC13, H2BC17, TRIP12, KHDRBS3, METTL3, TRAPPC8, STMN3, CDCA5,
NT5DC2, METTL9, YWHAG, LAPTM5, TRIM29, ARHGEF7, ROCK1, SPCS2, EIF4B, SSRP1, GDAP1L1, CPSF3, BRD2, GHR, PDHB, PRPF19, STAT1, MAD1L1, OSBPL8, PRPF3, INTS4, SARS1, IKZF2, CHST12, COTL1,
MTMR12, ARHGEF6, AHNAK2, NFKBIL1, RAB27A, CDPF1, RAB25, KRT24, IRF7, FAM114A2, RBM5, PARP1, DHRSX, RANGAP1, ANKRD13D, NXF3, SAFB, PSIP1, SLC25A20, RBM25, BIRC5, MAT2B, FGG, HLA-B, TRMT1L,
CC2D1B, KRT75, MMD, CRLF3, CHD4, TMED4, ARID1A, NUSAP1, MARCHF8, CENPU, SERTAD1, TCERG1, ARVCF, PCED1B, VPS18, ZNF622, DENND1C, HIP1, PRR13, KRT77, MAP2K2, KRT1, PCMT1, YJU2B, LMNA,
KRT222, FGB, AHNAK, RPS12, LRPPRC, TUBB2B, NDFIP1, CD69, LSP1, FGF3, EIF4A3, ZBED5, PSMB2, SFT2D1, CSDE1, PAPOLB, KPNB1, RPS6KA3, ECHS1, FAM111B, SEPTIN6, TUBB4B, H2AC14, SRRM2, EIF2S3B,
DNAJB1, HADH, CD74, ACTL6B, VWA8, SLC3A2, DARS2, HSP90AB1, GOLGA1, RPL6, STAT4, RPS6KA2, SMARCE1, USP48, SF1, CMYA5, RPL9, GLG1, CTSD, NUCB2, DHFR2, ZW10, AMPH, H2BC9, PLCD3,
KRT78, MDN1, TNPO1, RNPEP, ARHGAP15, ICAM3, TRIB2, IFI16, GFPT2, BTG1, OGA, LRPAP1, NOP9, WNT8B, SH3BGRL, SARNP, KRT37, ANXA2, ACTG2, RBIS, FARSA, RTRAF, AHCYL2, MAP4K1, HNRNPU,
DENND5A, NAT10, EIF3I, TLN2, GPR65, KIF23, BMP6, TUBB6, NHERF1, GLYR1, FAM156B, KRT9, PNMA1, WDR44, TAF15, VASP, SEMA5B, RPL18A, ATP6V0E1, POLR3H, ATRAID, CAMSAP1, GTPBP4, NOLC1, PKN3,
ACO2, ARHGAP45, FLNC, KRT19, CAPZB, BBS2, AP2M1, ATP5PO, LTA4H, CEP135, ARHGEF3, NPM1, PSMD2, STRN, WIPF1, MMAA, DUSP14, HNRNPH1, RRAGC, SRCAP, SAMD11, ITM2B, WWP1, SMARCA5, EIF3CL,
SLC38A2, F7, ATP5PD, PRSS23, LEMD2, RAN, APPL1, TNFRSF10B, RPS13, UBE2T, DNASE1, PPP2R1A, CRACD, LRCH4, ITSN2, HLA-E, ACSL4, ARL6IP5, RBMXL1, HSPA9, GIMAP2, EIF2S3, VPS51, IRF8, IQGAP2,
KRT14, DCPS, CIMIP2A, ACAP1, RASAL3, MAN2A2, RGPD3, TOP1, TENT4A, COPA, CAPN12, TPM4, TRIAP1, CDT1, ANXA6, GAA, GFPT1, H1-3, STRIP2, SMC1A, SQOR, SYMPK, SUPV3L1, AK3, RCC2,
PRAM1, HP1BP3, ITGA2B, TUBA3C, CAVIN2, CKS1B, KRT72, NDUFV3, NIPSNAP3B, KRT35, PITPNM1, GLRX3, ARL6IP1, TMPRSS4, MMRN1, NRM, CARNS1, SNRNP70, KRT6C, DAZAP2, CKS2, IL18BP, F13A1, CX3CR1, ANXA1,
SF3A2, CHD1, FBF1, RFX5, KRT31, BTBD1, TBC1D5, MICB, SRSF1, SEPTIN2, CES1, SYCP2, IL32, HNRNPAB, PTGER2, MPHOSPH8, GPSM3, PPM1G, RORA, ZC3H18, GSTM2, RO60, ARHGEF1, ALDH9A1, PCLAF,
TIMP1, STAT5A, AXIN1, TAGLN2, PLPP6, WBP1L, XRCC5, GLYAT, COPB2, NDUFB2, GANAB, TPI1, CTR9, FGA, NAB1, GRK3, AMPD1, HNRNPLL, IDH2, ALDH18A1, PURB, PTPN2, ALAS1, NUP210L, S100A5,
INPP5D, NOP2, SON, ALDH4A1, CCDC182, PPP1R21, CHFR, PIK3AP1, GNL3, KRT74, STOM, PTPN23, TECPR1, PSMD3, STOML2, RBMXL2, TBC1D9B, PRKCH, STAT2, RGPD2, AGO1, HNRNPA2B1, CDKN1C, ATP6V0E2, BMAL2,
PDCD6IP, LAP3, GDI1, RPS7, AHSA1, DGKA, POLR1A, ATP2A2, NARS1, LSAMP, PAPLN, TTBK1, MTDH, FOS, HNRNPDL, IMMT, ILK, RPL3, CDK5RAP3, FABP5, PSMB3, ARPC5L, SGSH, PYGL, CRYBG1,
GALNT11, RNF44, KRT36, FLOT1, FBL, GMPS, IPO5, CA14, VPS8, H1-4, CLTC, HYOU1, PDXDC1, SELENOT, USP9X, KRT71, PLCXD2, CHMP7, CD160, SLC44A2, KLHL17, P3H2, ANAPC13, SLC9A4, CENPM,
RPS2, PLD5, DUSP6, ARID4A, CELF6, RAVER1, RTL6, MACF1, U2SURP, DNTTIP2, PSMA6, SEC16A, DOK2, RNF20, CCT8, RNF4, FAM193B, EIF3L, NKG7, EIF4G2, NFE2L2, TUBB4A, PLIN4, IARS1, CYP51A1,
DKC1, PGAP2, KRT15, RFC4, GCH1, VPS35, CNN2, MMS19, BRDT, TUBB8, STMN4, PPP4R2, SNW1, LY75-CD302, ANKFY1, FOLR2, GNAO1, UHMK1, MRFAP1L1, ECM2, AP1M2, ILF3, GINM1, USP14, SFXN1,
EVI2A, ITPR2, SLC9A2, AKTIP, THYN1, PYGM, PDPR, RASGRP2, IL6ST, SMARCD3, TEX19, RALGPS2, H1-2, DDX24, AP3D1, PPP3CB, VOPP1, XPOT, VCL, NR6A1, NSRP1, THOC2, CAPRIN2, NELFE, PLEKHA2,
OXCT2, CDC73, ANAPC11, DERA, ABHD10, SNX29, RPUSD3, NRDC, ADH5, CBX1, COPRS, OXCT1, DNAJB5, CTCF, ANXA5, GOLT1A, TOMM70, CPSF1, GPD2, HSPA5, JUP, UGGT1, SINHCAF, AMMECR1, DDI1,
RPL7, FEN1, ATP11A, GRIN2C, ZNF32, AARS1, KPRP, GATA3, MCCD1, CCND3, FADS2, SLFN13, GSTP1, TTC3, SRP72, KIF20A, TDRD15, TACC1, PSMB5, WDR82, BICD1, ABRAXAS2, USP7, CYRIB, CDV3,
PSMC6, HSPA1L, THRAP3, PJVK, THOC1, XRN2, HNRNPR, PAXX, FAM120A, HDGF, WRNIP1, NAT16, EEF1A1, CHMP2A, NDUFB4, DDX46, UBE2I, AURKB, TRRAP, PLCG2, AFF1, NDUFV1, ILKAP, OAZ1, IL16,
SERBP1, CBX3, BZW1, ARHGAP18, TAC4, TSNAXIP1, MEX3C, SDHA, NUP93, PRRC2A, WDR36, H2AC12, ABCE1, EIF3D, CCT3, PPP1R9A, MNDA, POLR2B, EEF2, BRD4, NUP50, G3BP2, NOP58, NUP214, DDX1,
MOGS, PRCP, HDGFL3, SLC25A21, NFKBID, PFKL, WDR35, GTF2I, APOBR, APMAP, HNRNPL, ACSBG1, GNL1, KRT79, ARID1B, CPSF6, PPA2, CLEC1B, RHOC, OSGIN2, PFKM, PUM3, PRDX2, ACTBL2, DEK,
ALDOC, UCP2, CFAP57, RGPD8, SPON2, ALDH16A1, UBA7, PCK2, EIF4H, UBB, EIF3G, PNPLA8, NOTCH2NLB, TNFRSF14, SEC31A, HCLS1, TMEM59, GSDME, ARCN1, GZMB, RAB8A, RBBP5, RGS1, CORO1A, CNTROB,
RPSA, PRKAR2B, CSTF3, HPGDS, CAPRIN1, FGD3, KRT13, SIX5, METTL26, IDH1, CAPZA2, SLC25A36, LDHC, KDM2A, SUB1, CEP170B, EHD3, NUCB1, ADD1, GIMAP1-GIMAP5, RNF187, RBMX, H1-6, MTHFD2, PCNA,
VDAC1, SLFN11, CCT4, TNNI3, CYTH3, RECQL, RPS19, CC2D1A, BCL2A1, ESR2, IER3, MFAP3, SERINC3, EPB41L5, GOLGA3, H2BC14, CPT2, TSC22D3, RHOB, PEBP1, UBA1, ARRB2, TUBB, ARL4C, AHCY,
HNRNPH2, FNBP1, TSNAX, LPO, PAGE3, XPO1, ZNF559, DSG1, SLAMF7, CWF19L1, TUBA3E, PNRC1, UQCRC1, COPG2, INPP5B, PSMB1, UBC, NAE1, PSTPIP1, STRIP1, AKR1A1, GCC2, KCNG3, NELL2, FIGNL1,
SH3BP1, RAP1GAP, CAB39, H2BC4, MCM3, RPS6, IGFBP7, CS, ADIPOR1, ZFAND5, NOMO3, PDS5B, EVL, PSME2, RPL10A, VCPIP1, GPR171, AIMP1, TMEM204, UGP2, YWHAH, PIK3CB, LDHD, KRT6B, SNRPA1,
TPD52L1, PMPCB, PTPRJ, CDC25B, PNN, IDH3G, OSTF1, MIDEAS, HIF1A, CSK, STAT3, KMT2D, PIM2, FUS, ITM2C, RPN1, PTPN12, PRICKLE4, ATM, MTSS1, KRT84, PP2D1, CCT6A, JAK1, GAR1,
LCA5, ACTR2, KHSRP, NREP, PAICS, NAP1L4, CYTH1, POTEH, TUBB8B, PARK7, EXOC5, CYB5R3, MYO1F, SAP18, TMED10, EPB41L2, SAMD9, CKLF, VPS4A, AP1M1, PREX1, PPA1, GRHPR, CCDC6, EIF4A1,
RPS18, SLFN5, XPO4, MOAP1, VPS50, RNF40, IGF2BP3, GDI2, EPS15, CD19, ATXN10, TK1, XCL1, EIF3E, PDCD7, KRT12, ERO1B, KHDRBS1, KRT18, LSMEM2, ESYT1, NAB2, NFS1, RALGPS1, SNX5,
SNRNP200, AFTPH, RRAGD, SERPINB1, WDR1, XRCC6, RPS15A, MACROH2A1, DDIT4, NDUFA9, KRT23, RAG1, HDGFL2, ARHGAP1, SLC25A3, RACK1, GFAP, WDR81, ARPC2, TBC1D10C, LIMCH1, PLCXD1, RPL13A, PFAS, MX1,
PRPF6, LDHAL6B, AEBP1, PSME1, SLC9A1, IER5, CHAMP1, PPP2CB, AATF, AMPD2, PCDH18, KRT26, NUDT21, EHD4, NIPSNAP1, GPX3, YWHAZ, AZIN1, ZNF512, IKBKE, DHX16, ACTG1, TLNRD1, GOLGA2, UCK2,
KRT28, RPS3A, TMPRSS13, NCF4, POTEB3, COBLL1, MYOM2, CCDC149, RPS6KA4, DRC2, LIMS4, PSMA2, NUP160, RNF17, HIPK1, BLNK, MGLL, TFIP11, NUP155, PCMTD2, CD5, RAB11A, RPS27A, SF3B1, ANKRD49,
DBR1, PCBP1, CORO6, CROCC2, RSAD1, KIF11, ZNF595, GOT2, POTEI, TLL2, DDX39A, PSMD4, SORL1, DAB2IP, ZWINT, TMEM71, POTEB, TRAP1, PRKG2, MYBBP1A, FBXO34, PLTP, NDOR1, CCDC88A, PPP1R7,
SEC14L2, PDCD10, HSP90B1, GNAI2, PPP6R3, CKAP4, MYH9, TUBA1A, CDK11A, ARHGAP25, ADCY1, ILF2, LTF, PPIA, ELMO1, RRP12, EEA1, PACSIN2, ARV1, CCT2, FANCL, GTF3C1, STAT6, KRT32, AP2A2,
BANK1, FAM8A1, GBE1, RPL4, NHERF4, ADRB2, PRPSAP2, HNRNPK, CTSW, MTA2, CUL3, HSPH1, WBP11, AKAP13, AGAP3, KLRK1, IL2RG, PPIAL4A, NUF2, VPS26A, SEC24C, YTHDC1, SERP1, CCL22, VRK1,
MIDN, ZFC3H1, SCYL1, TRIM28, GTF2H5, GAPDHS, PITPNB, SEPTIN7, HNRNPA1L2, HSD17B10, FAM169A, ZMYM5, LONP1, ITIH3, ACSF2, RCCD1, ZFP36, MFAP3L, WDR54, PSMC2, CLEC14A, YPEL1, ADA2, YWHAE, FNBP4,
MYH10, KRT27, NCOA4, IFIT5, PDLIM1, SPATA9, POGZ, SART1, NONO, DDX3X, HKDC1, ATL3, PRKACG, ACTR3, SKIC2, ECH1, CRKL, PYGB, ETFA, TRIM25, IMPA1, LMAN1, MBL2, GAK, CEP250,
RNF41, APEX1, ADAM10, BTG2, ZNF638, CYFIP2, MND1, HSPD1, CEP55, DTX4, LOC112694756, ARHGEF28, TM2D3, SYNE3, SEMA4B, IGSF10, FUBP1, NPLOC4, CD52, SASH3, OVOL3, MXRA7, RBM15B, AGPAT5, AUTS2,
PACSIN1, LRP10, RPS5, DDX4, KRT38, TP53, IPO8, CCT5, RASGRP1, HMGB1, PSMA3, XAB2, INTS1, OAZ2, OLA1, KARS1, CYTIP, ABI3, PTPRC, SOAT2, AKR1B1, NDUFB10, PFKP, FN3KRP, KLHL9,
SGSM2, DHRS3, PGK2, KMT5C, PRKAR1B, HNRNPF, PRPF40A, CCT7, MAP7D1, LDHA, RASAL2, COX4I1, IL7R, CIBAR1, EIF3H, IRAG2, KLRC3, FASTKD1, ANXA3, ESD, TUBB2A, SF3A1, HSPA8, KRT5, ADD2,
SEMA4D, RGS2, EBI3, MKRN1, NAP1L1, ALDOB, ASCC3, AKAP9, IGF2R, NUP107, PILRB, SCAF11, LYZ, TRNT1, USP1, ZNF343, BFSP1, TEDC1, ANP32B, TRIM8, RAD21, NEMF, ITGB2, LRRC57, KRT3,
DDOST, VAC14, PKM, CMPK1, TUBA3D, TMEM43, DLGAP5, ANXA11, GLOD4, PRDX1, SIN3A, RPL36A, NUB1, LMNB1, ANPEP, MTHFD1, BUB3, CCAR1, PSMC1, PSMD1, MLEC, DOCK6, SPOCK2, H1-5, SAFB2,
TRAPPC5, PAGE1, GIMAP1, RAD21L1, SUN2, MYCBP2, PAPOLA, SERPINA1, ARHGAP4, SLC7A1, ENOSF1, ZC3H11A, RPN2, FYB1, MCRIP2, PHAX, NUDC, LZTFL1, ADD3, HNRNPA0, NGRN, PDCD4, KRT8, MYBL2, PBK,
EIF5, ACOT1, RPL12, XBP1, H1-10, GRINA, GSTO1, SF3B2, CTSS, AURKA, IL18RAP, NDUFS2, PLEK, STRBP, GZMK, AP2A1, COL16A1, TERF2IP, ACTN1, TSG101, ARPC5, NUP188, DDX42, PRDX5, G3BP1,
RAPGEF1, ITSN1, PGK1, ATP2B3, NUP153, KPNA3, DTX3L, UBA2, KLF4, NOC2L, KRT7, SHLD2, PPIH, RCSD1, ATAD3B, TBC1D9, EFHD2, RBM12B, SUCLG1, PTK6, SIPA1, PIGB, BMP2K, RBM27, SRRT,
HOOK3, RPL8, COPS3, RBM17, DDX6, AP1G1, ZNF33A, ZAP70, SNRNP48, RPL19, CAPNS1, CAPN2, TAGLN3, HSP90AA1, EIF2S2, DNM2, HDAC1, PSMC3, TALDO1, NME2, DNM3, DDX17, ATP6V0A4, OXSR1, DHRS7,
SRSF2, TMEM14B, RPTOR, DEF6, SMARCD2, CNDP2, NES, VSIG2, TEX47, SNAP23, MCM5, DIS3, ADIPOR2, SDF4, HADHB, NAA25, EIF4G1, EIF3F, BLCAP, BEX3, NOMO2, ELMO3, DOCK2, STK26, ADNP,
AKIRIN2, APEH, ACLY, HADHA, ZC3H4, PSMA4, SCLY, PRKAA2, DARS1, HLA-C, NIT2, GARS1, DSG2, USH2A, IQGAP1, ZNF786, EIF4A2, IL21R, CKMT1B, ITGAE, BHLHE40, PRKACB, GZMA, GIMAP7, KIF7,
CFL2, LPXN, TXNRD1, DGKD, DDX50, RPS11, P4HTM, SAMM50, EPRS1, NSD2, RAD23A, PHRF1, DDX39B, XKR8, UBE2S, FKBP4, EML3, VIRMA, RPS9, PRELID1, KLC1, USP38, SPATS2L, BUB1B, ANXA13,
VIM, FLG2, CEBPZ, TBCB, SRPRB, ID2, TTC7B, SH3KBP1, KMO, OPTN, ZFHX2, SOD1, SUSD6, NAMPT, PPP6R1, KRT4, PDIA3, EIF3B, ESCO2, PRDX3, MDGA1, PLIN3, ACO1, SCAND3, APRT,
RIPOR2, ACSF3, HTATSF1, NDUFA10, GIMAP8, RAP1GDS1, RNF31, PRKCB, LAS1L, ATP5PB, COQ10A, EIF2S1, GALK1, GIMAP6, BLVRA, HMGB2, TFDP1, SYNCRIP, ATP6V1A, VPS33A, GADD45A, RTCB, CANX, TPR, NAGK,
ASNS, WARS1, MCCC1, QARS1, VCP, H1-1, SP140L, ERP44, MYO1D, RAB11FIP3, TMEM248, SPTBN2, LBHD1, CKMT2, KIF16B, RHNO1, TMEM203, TCIRG1, TYMS, SNX10, DDB1, RFTN1, SEPTIN9, DSTN, ARMCX6,
SART3, SPECC1, KLRF1, CCND2, ATP5F1B, REL, MED12L, EPB41L1, FARSB, EXOC8, RPLP0, TUBGCP3, POTEC, CD22, TUFM, MMP1, MDH2, PRRC2C, PACS2, FHOD1, ANXA4, PSMC4, HNRNPD, FMNL3, ABHD16A,
ESRRA, SWAP70, PARP8, YWHAQ, TPX2, WDFY4, ITCH, CYSTM1, DCTN2, SERPINB6, RNF139, PRC1, PRDX4, RPS3, SSB, GNS, PTGDR, RPL5, PTGER4, P4HA1, RAP1A, CKAP2, RAB23, SPAG5, SH2B3,
GSN, RPL11, SLC43A3, SAE1, BIN2, MSN, TOP2A, HDAC2, RACGAP1, KLHDC2, CNN3, SPATA17, ACTN4, SEMA4A, FBXL5, GUSB, MYRF, PMAIP1, EIF3C, TOB1, KRT76, STK38, H2BC1, PSMC5, MYO10,
TMT1B, P4HB, SMARCA1, HSDL2, KLRB1, LBR, BIN1, NOP56, TMED9, FNIP1, CARS1, NFKBIZ, XPC, ZNF692, PDIA2, NFIL3, SEC61A2, PLEKHA7, BCLAF1, RGPD6, LRRN3, EEF1A2, TRIO, MCM6, SLC39A6,
BOD1, TBCD, RPS6KA1, LRRC47, GABPA, UBE2C, GRTP1, PLS3, CACNA1E, CRNKL1, HLA-A, NFKB1, RNF125, IFNGR2, CHST2, RBFOX2, MYO15A, MTCH2, CCT6B, CFAP52, SCRN1, GCN1, HSPA1A, TUBA1B, EPS15L1,
PML, KTN1, RGPD4, NCKAP1L, SNRNP40, PPIC, CORO1C, FAM133A, IL10RA, DPPA2, NDUFS1, IST1, CYFIP1, LARP1, ENO1, ENO2, PPIAL4G, KRT6A, PARP4, KRI1, PPP1CA, CNIH1, IER2, DYNC1I1, PKLR,
GPX4, PFKFB2, NCR3, MKNK2, ITM2A, CRAMP1, CAPZA1, USO1, PABPC5, TKT, BYSL, MAP7, ESYT2, LRRC8A, RSRP1, IFI44L, INKA1, CCDC92, ROCK2, H2BC12, HARS1, EEFSEC, SPTBN1, NUP62, KIF5B,
GCC1, DNAJB4, NELFCD, COL6A6, ZRANB1, PCCA, FYRD1, KRT17, SLC6A17, CCDC124, CKAP5, DDX25, ERAP2, TGFBI, HNRNPM, BIRC6, DNMT1, PPP1R12C, POTEG, SEC61A1, NIBAN3, CD83, PCM1, NDUFS3, AQP3,
KAT2B, ST13, CCDC85B, PPP1R15B, TRAF3IP3, LRRC40, PDIA6, POMP, KLRG1, ARHGAP21, PLEKHB2, AKNA, YWHAB, PDIA4, ERP29, PALM3, VPS39, PTPN6, POTEM, IMPDH2, FKBP3, CNOT1, PPIB, EFS, RPS6KA6,
EIF3A, STAT5B, ATIC, CCL3, PGM1, RBL2, TBK1, TARS1, KRT73, GMNN, CERKL, ARPC3, DMD, NKTR, CDKN3, CALD1, SRP68, CTDSP2, DHX15, STK10, CSE1L, CAP1, TMEM131L, SERF1A, MICAL3,
RPS8, RPL23A, GBP2, MYLK, CCNB1, ACAP2, IFFO1, UNC50, TEX35, ATP5F1A, SMC4, SMCHD1, PAPOLG, SFPQ, NASP, LCP2, PA2G4, RNF213, CALR, PLAAT4

Gene set: LYMPHOID CELL
